PMC6540047 F3a
Homo sapiens, Enrichr library PFOCR Pathways 2023

Study: PMC6540047
Set type: genes read from a pathway figure of a published paper
Resource: https://pfocr.wikipathways.org/

Genes (27):
IFNA2 MAVS TRAF3 IRF3 IFNA11 IFNA14 ISG15 ATF2 FADD IRF7 IFNA16 IFNA4 TBK1 IFNA9 IFNA7 RIPK1 IFNG IFNA5 IFNA15 IFNAB GYPB IFNA13 IFNA12 TANK IFNA1
IRF9 IFNA6
